Gene set: TG(20:3n6/18:1(11Z)/22:4(7Z,10Z,13Z,16Z))
Species: Homo sapiens
Database: Harmonizome dataset HMDB Metabolites of Enzymes
Link: http://www.hmdb.ca/metabolites/HMDB53764
Set type: metabolite
Association: protein-metabolite associations by manual literature curation
Measurement: association by literature curation

Genes (34):
- APOA1 (apolipoprotein A1)
- APOA4 (apolipoprotein A4)
- APOA5 (apolipoprotein A5)
- APOB (apolipoprotein B)
- APOC3 (apolipoprotein C3)
- APOE (apolipoprotein E)
- CD36 (CD36 molecule (CD36 blood group))
- CEL (carboxyl ester lipase)
- CES1 (carboxylesterase 1)
- CETP (cholesteryl ester transfer protein)
- CPT1A (carnitine palmitoyltransferase 1A)
- CPT1B (carnitine palmitoyltransferase 1B)
- CPT2 (carnitine palmitoyltransferase 2)
- DGAT1 (diacylglycerol O-acyltransferase 1)
- DGAT2 (diacylglycerol O-acyltransferase 2)
- LIPA (lipase A, lysosomal acid type)
- LIPC (lipase C, hepatic type)
- LIPE (lipase E, hormone sensitive type)
- LIPF (lipase F, gastric type)
- LIPG (lipase G, endothelial type)
- LPL (lipoprotein lipase)
- MGLL (monoglyceride lipase)
- MOGAT1 (monoacylglycerol O-acyltransferase 1)
- MOGAT2 (monoacylglycerol O-acyltransferase 2)
- MOGAT3 (monoacylglycerol O-acyltransferase 3)
- MTTP (microsomal triglyceride transfer protein)
- P4HB (prolyl 4-hydroxylase subunit beta)
- PLB1 (phospholipase B1)
- PNLIP (pancreatic lipase)
- PNLIPRP1 (pancreatic lipase related protein 1)
- PNLIPRP2 (pancreatic lipase related protein 2 (gene/pseudogene))
- PNPLA3 (patatin like domain 3, 1-acylglycerol-3-phosphate O-acyltransferase)
- PNPLA4 (patatin like domain 4, phospholipase and triacylglycerol lipase)
- SLC27A1 (solute carrier family 27 member 1)
